Organism: Mus musculus
Source: Enrichr library Allen Brain Atlas
Set type: genes expressed above or below the brain average in a brain structure
Resource: http://www.brain-map.org/

Up-regulated or higher (301):
1700024G13Rik, Acrv1, Adam33, Adgrf3, Adra2b, Agrn, Ahctf1, Aldh1a3, Aldh1l1, Angpt4, Angptl4, Ano1, Anxa2, Ap1s2, Apoc2, Apoc4, Arrb2, Asgr2, Asl, Atpsckmt, Axin1, Baiap3, Batf, Bbs9, Bnc2,
C10ORF107, C10ORF82, C12ORF43, C17ORF104, C19ORF40, C2ORF72, C8g, C9ORF117, Cachd1, Casp9, Cbfb, Ccdc17, Ccdc180, Ccdc27, Ccl1, Ccl28, Cd300c, Cd55, Cd83, Cdc7, Cdr2l, Cep192, Cfap100, Cgref1, Chat,
Cidec, Clcnkb, Cldn7, Clec12b, Clgn, Clrn3, Cnga2, Col11a1, Col15a1, Col16a1, Cpeb2, Crebl2, Crybb2, Cstf2, Cubn, Cul4b, Cxcl2, CYP2J2, Cys1, Dand5, Ddc, Ddx28, Dgcr2, Disp1, Disp2,
Dmbx1, Dnai1, Dnajc27, Dnhd1, Doc2a, Drc11, Dzip3, Efhc1, Eml2, En1, Ephb1, Erp27, Esr1, Exd1, Fam120c, FAM127C, Fam3b, Fbxo3, Fcrl5, Foxj3, Galntl5, Gjd3, Gkap1, Gkn2, Glra2,
Glra3, Golt1a, Gpc5, Gpr139, Gpr183, Grpel2, Gsto2, Gtpbp8, Gxylt1, Has2, Heatr5a, Hfm1, Hjurp, Hmga1, Hmgcll1, Hpf1, Hs6st2, Hsf4, Htr2c, Ibsp, Icmt, Il12rb1, Il18rap, Il33, Invs,
Isl2, Itpr3, Kcnj2, KIAA0930, Kif16b, Kif18b, Klhdc10, Klhl1, Kremen2, Krt39, L3mbtl4, Larp4, Lgi3, Lif, Lin28b, Lmln, Lpcat1, Lrrc36, Lrrc43, Lsm6, Ltbp3, Lypd6b, Map3k13, Ebf3, Matcap1,
Mcam, Mecom, Metrn, MGC50722, Mier1, Miox, Mmp27, Mpl, Msc, Mybph, Nanos3, Naxe, Nbas, Nbr1, Ncapg2, Nek3, Nek7, Neurod4, Ngfr, Ninl, Nmrk2, Nol7, Nova1, Npff, Nphs1,
Nsmaf, Nt5c1a, Nup35, Odf4, Oprl1, Or10q1, P2rx5, Pacc1, Paqr6, Pawr, Pax5, Pcca, Pcdhb16, Pcdhb3, Pcdhga2, Pcsk6, Pdcl2, Pdk3, Phb1, Pigl, Pin1, Pip5kl1, Pjvk, Pla2g12a, Pla2g4f,
Plcxd3, Plscr5, Pnkd, Pnkp, Poglut1, Ppil6, Prmt2, Prr9, Prss35, Psmb9, Ptprm, Rab43, Rab9b, Rasgrf2, Rce1, Rdh12, Rgs17, Rhag, Riok1, Rnd1, Rnd2, Rps18, RPS4Y1, Rps8, Rtkn2,
Rwdd2a, Rxfp3, Rxrg, S100a13, Sdad1, Sema3d, Sema3f, Sema4d, Sema6a, Sema7a, Serpine2, Shc4, Slc17a6, Slc18a2, Slc1a6, Slc22a15, Slc26a3, Slc26a5, Slc2a2, Slc35e4, Slc6a11, Slc8a3, Sncg, Sntn, Snx30,
Spag5, Srpk3, Stk24, Styxl2, Taf15, TAS2R4, Tcf7l2, Th, Tinf2, Tlcd2, Tmem121, Tmem154, Tmem177, Tmem192, Tmem212, Tmem214, Tmem39a, Traf7, Trim21, Trim66, Trim7, Trpv6, Ttc16, Ttc21a, Ttf2,
Ttn, Tubal3, Tubgcp3, Uap1l1, Ube2e1, Ubfd1, Uck1, Ugt2a2, Vamp4, Vamp5, Vegfb, Vsig10l, Vwa5b2, Wbp2nl, Wrn, Xrra1, Ypel5, Zcwpw1, Zfp182, Zfp423, Zic4, ZNF226, ZNF358, ZNF469, ZNF773,
Zscan5b

Down-regulated or lower (300):
Acer1, Acmsd, Acsl4, Actn4, Acvr1c, Adam21, Adgra2, Adi1, Adm, Adora2b, Alox12, Amacr, Angpt1, Ankar, Ankdd1b, Ankrd22, Aplf, Apof, Arf6, Arhgap22, Arhgap25, Arl15, Armc5, Armc7, Arsk,
Bnc1, Atp10b, Atp6v0a4, Aup1, B3gnt2, Baz1a, Bcl7c, Bcr, Borcs5, Brpf3, C14ORF180, C1ORF210, C1ORF35, C1ORF54, C1qtnf2, C1qtnf7, C5ar1, C5ORF30, C9ORF85, Calr3, Cpb1, Carm1, Cchcr1, Ccrl2, Cd96,
Cdc6, Cep57l1, Cfd, Chac2, Chrna3, Ciao3, Cinp, Clca1, Cntd1, Cog8, Col22a1, Coq4, Coro1a, Cox7a1, Cpxcr1, Creb1, Cripto, Ctnna2, Ctsh, Ctsk, Cxcl10, Cxcr1, Cybrd1, CYP3A5, Dapl1,
DAZ2, Dcaf17, Dctpp1, Ddah2, Dennd10, Dera, Dhfr, Dlg3, Dlgap3, Dmbt1, Crp, Dnajc19, Dpep1, Dppa4, Dpyd, Dscam, Dtna, Efl1, Elmo3, Eri1, Esm1, F10, F9, Fahd1, Fancb, Farp2,
Fars2, Fbp2, Fbxo42, Fbxo8, Fezf1, Fgl1, Fktn, Fmo1, Fndc3b, Fxyd1, Galnt4, Galnt7, Gask1a, Gask1b, Gdf9, Gpsm3, Gpx1, Habp2, Hars2, Haus1, Hbp1, Hs1bp3, Hsd17b6, Hsd3b7, Htr3a,
Ift70b, Il18, Il1a, Il6ra, Iqce, Irak1bp1, Isx, Izumo1, Kctd21, Kmo, Kmt5c, Kng1, Krcc1, Krt24, Krt28, L3mbtl3, Lair1, Larp1, Lclat1, Lcn12, Ldoc1, Lpar3, Lrat, Lyl1, Lzic,
Mageb1, Magt1, Matn2, Mcee, Mcm4, Mdfi, Mei4, Meltf, Mettl6, Mgat4a, Mgst1, Mid1, Mmp19, Mogat2, Morc1, Mpg, Mrpl14, Ms4a2, Msl1, Mstn, Mtr, Mylip, Nab1, Ndst2, Nln,
Nmt2, Npbwr1, Nr2c2ap, Nras, Nt5dc2, Nt5m, Nucb2, Nxnl2, OR1S1, Or51b6, Orc5, Pan3, Pcif1, Phf21b, Pi4k2b, Pkn2, Plbd1, Pnliprp2, Pnmt, Rbp4, Polr3e, Polr3f, Ppfia2, Prdm9, Prmt6,
Proc, Prss23, Pwp1, Pyroxd2, Rabl3, Rangrf, Rbp3, Rcc1l, Rcn3, Retn, Rexo2, Rfc4, Rfesd, Rhoh, Rilpl2, Rin2, Rnf2, Rpa3, Rpap2, Rpl3l, Rreb1, Rybp, Sardh, Scube3, Sdc4,
Sec16b, Sec31b, Sec63, Sectm1b, Seh1l, Sema3a, Setdb2, Sh2d4b, Shisa2, Sim1, Sirt5, Slc10a5, Rfc1, Slc22a3, Slc33a2, Slc41a3, Slc68a1, Slc6a19, Socs6, Sowahd, Spata20, Spata2l, Srsf11, Suclg2, Sult1c2,
Tapbpl, Tbc1d8b, Tbck, Tbx22, Tgfbr2, Ticam1, Tmem171, Tmem185b, Tmem196, Tmem219, Tmem236, Tmem9b, Tnfaip8l1, Tomm6, Top3b, Trib1, Trib3, Trim47, Trpc6, Trpm6, Tspan31, Tssk4, Twf2, Ubac1, Ucp2,
Uevld, Ufsp1, UGT1A3, Unc119b, Unc5c, Uqcrq, Vps13c, Vps16, Vrk2, Vwa5b1, Wdr54, Xpa, Yap1, Zbbx, Zbtb22, Zbtb35, Zbtb39, Zdhhc18, Zfp148, Zfp41, Zfp69, Zfp82, ZNF208, ZNF362

Gene set: lateral part of preisthmic periaqueductal gray
